Organism: Homo sapiens
Source: DoRothEA, low-confidence levels D and E
Confidence scale: A (highest, curated) to E (lowest, predicted from motifs or co-expression)

Confidence E, positive mode of regulation (370):
ACAD10 ACSF2 ADPGK AGBL2 AGK ALG6 ALS2CL AMMECR1 ANGEL2 ANKMY1 ANO9 AP1G2 AP1S3 AP5M1 APLF APOBEC3D ARFIP1 ARHGAP12 ARHGAP19 ARHGAP27 ARL15 ARRDC1 ATAD5 ATG16L2 ATP7B
BCL11B BLNK BRI3BP BROX BTN3A1 BTN3A2 BTN3A3 BUB3 C15orf62 C1GALT1 C2CD5 C4orf33 C9orf85 CACNA1F CARD14 CARNMT1 CASP10 CASP2 CASP7 CASP8 CCDC125 CCDC138 CCDC14 CCDC152 CCDC186
CCDC88C CCNE2 CD3G CDC16 CDK1 CDK19 CDK5RAP3 CEPT1 CMTR2 CNNM4 COG3 COQ4 CORO2A CPAP CPOX CPT1B CRLF3 CSK CSNK1G1 CYP2D6 CYP4F12 DCAF12 DCBLD1 DCP2 DCST1
DDI2 DDX60L DEF6 DENND10 DENND1B DENND1C DENND2D DMXL2 DNMT3B DOLPP1 DTX4 DUSP11 EFNA4 EME1 EML2 EPB41L4A ERCC5 ERLIN1 ERMP1 EXOC1 FAABTP FAM111A FAM117B FAM135A FANCG
FASTKD1 FBXO48 FBXW7 FERMT1 FHDC1 FIGNL1 FKBP15 FNBP1L FRK FRMD4B FRRS1 FSAF1 FUNDC1 GCNT1 GDPD3 GEN1 GIT2 GNPTAB GORAB GPBP1L1 GPD2 GPRIN3 GRAMD1C GSTK1 GUSB
HAUS3 HDAC10 HELLS HMG20A HOOK2 IL7 INTS2 IP6K2 IRAG2 ITGA4 JARID2 KCNE3 KCNJ2 KCNJ5-AS1 KDM2B KIAA1217 KNTC1 LAT LBHD1 LCOR LCORL LIG1 LPAR2 LPAR6 LPCAT4
LPIN3 LRRC56 LRRK1 MAP3K1 MAPK13 MBNL3 MBOAT1 MBTD1 MCC MCM9 MFSD11 MGME1 MICU2 MINK1 MIS18BP1 MMS22L MPZL3 MREG MSH2 MST1R MTG1 MTRF1 MYO19 NAA40 NAAA
NAGK NAPEPLD NBEAL2 NBPF11 NCKAP5 NECAP2 NELFA NFE2L3 NHLRC3 NIPAL2 NMRK1 NSUN3 OAS1 OCLN ODF2L ORC4 ORC6 OSBPL3 P2RY1 PAFAH2 PAK4 PARG PASK PATL2 PBX4
PDIK1L PGAP2 PGBD2 PGBD4 PHAF1 PHF6 PIGF PLEKHA7 PMFBP1 PPIP5K1 PRICKLE4 PRKX PRR14L PRRC1 PSD4 PUS7L PWWP2A RAB27B RAD54B RASGRP1 RASSF9 RBL1 RBM26 RECQL5 REEP4
RELCH REPS1 RIPK3 RMI1 RNASET2 RNF125 RNF170 RNF44 RNPEP RTKN2 RUNX2 S100PBP SAMD12 SAMD9 SASS6 SCAMP4 SEMA4D SEMA5A SEPTIN8 SERINC5 SETD4 SFXN1 SH2D4A SH3BP1 SH3YL1
SHPK SHTN1 SIDT1 SKP2 SLC10A7 SLC12A6 SLC15A2 SLC18B1 SLC23A3 SLC25A40 SLC35B3 SLC37A4 SLC38A9 SLC44A3 SLF1 SLFN12L SLX4IP SMARCAD1 SMC6 SMPDL3A SNX14 SORD SP140L SPAG16 SPG11
SPIN4 SPTLC2 SRD5A1 STIL STIM2 SULT1A3 SYK TAB3 TARS2 TBC1D22A TBC1D32 TBC1D8B TDP1 TEC TEN1-CDK3 TESMIN TET2 TEX9 TGDS TLR5 TMEM144 TMEM170A TMEM182 TMEM65 TMEM68
TMPO TMTC2 TNFRSF25 TOP6BL TOPBP1 TP53I3 TRIM25 TRIM59 TRMT2B TRPM7 TSGA10 TTC13 TXK UBAP2 VAV3 VHL VILL VPS36 VPS50 VPS9D1 VSIG10 WDR37 ZBTB33 ZC3H8 ZDHHC13
ZDHHC21 ZDHHC6 ZKSCAN1 ZMYM1 ZNF100 ZNF101 ZNF107 ZNF124 ZNF138 ZNF169 ZNF182 ZNF217 ZNF224 ZNF254 ZNF273 ZNF296 ZNF43 ZNF430 ZNF431 ZNF440 ZNF468 ZNF497 ZNF518A ZNF587 ZNF600
ZNF678 ZNF680 ZNF681 ZNF700 ZNF701 ZNF711 ZNF714 ZNF726 ZNF736 ZNF737 ZNF780A ZNF789 ZNF799 ZNF808 ZNF816 ZNF823 ZNF85 ZNF90 ZNF91 ZNF92

Transcription factor: ZNF675 (zinc finger protein 675)
